positive regulation of ubiquitin protein ligase activity
Homo sapiens, miEAA, miRPathDB GO Biological process mature

microRNAs (11):
- hsa-miR-16-5p
- hsa-miR-17-5p
- hsa-miR-200c-3p
- hsa-miR-214-3p
- hsa-miR-22-3p
- hsa-miR-34a-3p
- hsa-miR-34a-5p
- hsa-miR-429
- hsa-miR-486-5p
- hsa-miR-6074
- hsa-miR-92a-1-5p
